# Hereditary Congenital Facial Paresis 3

Organism: Rattus norvegicus
Source: Rat Genome Database disease ontology annotations
Evidence codes: ISO sequence orthology

Genes annotated directly (1):
- Hoxb1 (homeo box B1): ISO from OMIM; ISO from ClinVar PMID:25741868

Identifier: DOID:9008662
Synonyms: HCFP3
Parent terms: is a Hereditary Congenital Facial Paresis
